# defense response to fungus

Organism: Drosophila melanogaster
Source: Gene Ontology annotations
Aspect: biological process
Evidence codes: IDA direct assay; IEA electronic annotation; IGI genetic interaction; IMP mutant phenotype; ISS sequence or structural similarity; TAS traceable author statement

Reactions triggered in response to the presence of a fungus that act to protect the cell or organism.

Genes annotated directly (31):
- CalpA (Calpain-A): involved in, IMP PMID:23864715
- Hsp27 (Heat shock protein 27): involved in, IMP PMID:21076039
- Charon (charon): involved in, IMP PMID:27527593
- Myd88 (Myd88): involved in, IMP PMID:11743586
- Coq2 (Coenzyme Q biosynthesis protein 2): involved in, IMP PMID:21518260
- Drsl3 (Drosomycin-like 3): involved in, IDA PMID:16824706; ISS PMID:16157672
- Drsl1 (Drosomycin-like 1): involved in, IDA PMID:16824706; ISS PMID:16157672
- Drsl2 (Drosomycin-like 2): involved in, IDA PMID:16824706; IDA PMID:18657321; ISS PMID:16157672
- PPO2 (Prophenoloxidase 2): involved in, IGI with PPO1 PMID:24788090; IMP PMID:24788090
- sphinx2 (sphinx2): involved in, IMP PMID:16631589
- psh (persephone): involved in, IMP PMID:12098703; IGI with SPE PMID:16399077; IGI with Hayan PMID:31018123; IEA
- SPE (Spatzle-Processing Enzyme): involved in, IMP PMID:16399077; IMP PMID:16631589; IMP PMID:18724373
- spz (spatzle): involved in, IMP PMID:16399077; IMP PMID:16894030
- p38a (p38a MAP kinase): involved in, IMP PMID:21076039; IEA
- Hsf (Heat shock factor): involved in, IMP PMID:21076039
- spirit (Serine Protease Immune Response Integrator): involved in, IMP PMID:16631589
- grass (Gram-positive Specific Serine protease): involved in, IMP PMID:18724373
- Mcr (Macroglobulin complement-related): involved in, IMP PMID:16336044
- Drs (Drosomycin): involved in, TAS PMID:11869341; TAS PMID:12530956; IDA PMID:16824706; IDA PMID:18657321; 3 more
- modSP (modular serine protease): involved in, IGI with GNBP3 PMID:19590012
- Mtk (Metchnikowin): involved in, IDA PMID:7588819
- PPO1 (Prophenoloxidase 1): involved in, IMP PMID:12408809; IGI with PPO2 PMID:24788090; IMP PMID:24788090
- sphinx1 (sphinx1): involved in, IMP PMID:16631589
- Spn27A (Serpin 27A): involved in, IMP PMID:12408809
- p38b (p38b MAP kinase): involved in, IMP PMID:21076039; IEA
- Drsl4 (Drosomycin-like 4): involved in, IDA PMID:16824706; ISS PMID:16157672
- Drsl6 (Drosomycin-like 6): involved in, ISS PMID:16157672
- Hayan (hayan): involved in, IGI with psh PMID:31018123; IEA
- Dif (Dorsal-related immunity factor): involved in, IMP PMID:10843389; IMP PMID:14684822
- Drsl5 (Drosomycin-like 5): involved in, IDA PMID:16824706; ISS PMID:16157672
- sphe (spheroide): involved in, IMP PMID:16631589

Genes annotated directly: involved in, IEA (6):
- CG3700 (uncharacterized protein)
- CG1299 (uncharacterized protein)
- CG30371 (uncharacterized protein)
- CG4927 (uncharacterized protein)
- CG30375 (uncharacterized protein)
- teq (Tequila)

Shown not to apply (1):
- GNBP1 (Gram-negative bacteria binding protein 1): involved in, IMP PMID:14684822; IMP PMID:14722090

Further genes annotated to more specific terms (13):
BaraA1 BomS1 pll GNBP-like3 Dso2 GNBP3 BaraA2 Tl Dso1 Tehao CtsK1 CG15293 Bbd

Identifier: GO:0050832
Synonyms: defence response to fungi; defence response to fungus; defense response to fungi
Parent terms: is a defense response; is a response to fungus
Child terms with annotated genes: antifungal humoral response (9); antifungal innate immune response (10)
